Organism: Drosophila melanogaster
Source: FlyEnrichr library GO Biological Process GeneRIF Predicted zscore
Set type: genes predicted for the term from their co-expression with genes already linked to it

Genes (78):
noc, elav, EcR, fj, S, grn, Pdp1, tow, 2mit, Pka-C1, rg, dally, comm, Hs3st-A, kn, chn, Sema2b, Ptp10D, vvl, rk, hh, Fas3, RhoGAPp190, Actn, trn,
Crtc, Sdc, ab, CHES-1-like, Eip75B, Mef2, Octalpha2R, Antp, nmo, Ten-a, eIF4EHP, dnc, SPR, cpo, mirr, TBPH, drl, fz2, Nlg3, hth, Dad, salm, mei-P26, pum, Hr3,
Nrg, nkd, ps, Toll-6, Sema1a, Neto, S6kII, Alk, Plc21C, ogre, dlg1, if, Cip4, elB, btl, Sxl, pHCl-1, Atg1, AGO1, hid, Lar, Tob, Galphao, Blimp-1, ari-1,
CASK, ewg, side

Gene set: miRNA catabolic process (GO:0010587)
